# deoxyepinephrine

Organism: Homo sapiens
Source: Probes & Drugs

Targets (23):
- HSD17B10 (hydroxysteroid 17-beta dehydrogenase 10): biochemical pActivity 5.25
- THPO (thrombopoietin): biochemical pActivity 4.9
- TSHR (thyroid stimulating hormone receptor): biochemical pActivity 4.5
- ALDH1A1 (aldehyde dehydrogenase 1 family member A1): biochemical pActivity 4.55
- DRD1 (dopamine receptor D1): biochemical pActivity 7.64
- PMP22 (peripheral myelin protein 22): biochemical pActivity 4.17
- ALOX15 (arachidonate 15-lipoxygenase): biochemical pActivity 5.3
- CYP1A2 (cytochrome P450 family 1 subfamily A member 2): biochemical pActivity 5.4
- DRD2 (dopamine receptor D2): biochemical pActivity 6.28
- GMNN (geminin DNA replication inhibitor): biochemical pActivity 4.45
- FFP: biochemical pActivity 4.25
- MAPK1 (mitogen-activated protein kinase 1): biochemical pActivity 4.4
- IMPA1 (inositol monophosphatase 1): biochemical pActivity 7.6
- HPGD (15-hydroxyprostaglandin dehydrogenase): biochemical pActivity 5.35
- GFER (growth factor, augmenter of liver regeneration): biochemical pActivity 5.39
- BLM (BLM RecQ like helicase): biochemical pActivity 4.85
- KDM4E (lysine demethylase 4E): biochemical pActivity 4.85
- HIF1A (hypoxia inducible factor 1 subunit alpha): biochemical pActivity 5.2
- NFKB1 (nuclear factor kappa B subunit 1): biochemical pActivity 5.65
- NPSR1 (neuropeptide S receptor 1): biochemical pActivity 4.6
- LMNA (lamin A/C): biochemical pActivity 4.78
- MAPT (microtubule associated protein tau): biochemical pActivity 5.2
- TP53 (tumor protein p53): biochemical pActivity 4.85
